# Peters plus syndrome

Organism: Homo sapiens
Source: Enrichr library Rare Diseases GeneRIF ARCHS4 Predictions
Set type: genes associated with a disease
Resource: https://www.ncbi.nlm.nih.gov/gene/about-generif

Genes (200):
GDF9, TMEM47, EXTL2, FERMT2, DNMT1, HJURP, SNCAIP, PIMREG, CDCA2, C11orf40, CCNA2, PTN, CBX5, RP1-253B10.1, TUBB8, SGO1, NLRP11, RRM1, TECTA, QKI, FOXG1, EBLN1, CCNB1, TRIM77, TUBB8P7,
IDI1, DLGAP5, BUB1B, PTPN21, CLIC4, CKAP2, TWSG1, TMEM98, VEPH1, SH2D4A, EMC1, SEPTIN7, NLRP4, NLRP13, MOXD1, TUBBP5, HNRNPA2B1, GCSH, LYPD1, SUV39H2, ENAH, LOX, ASPM, TUBB8P4, SMAD5,
GRIK4, TULP3, RP3-454G6.2, FAM171B, BOD1, LIX1, SPDL1, ABI2, NEDD1, MYH10, BTG4, GPX8, MSMO1, SALL3, ECT2, HMGCS1, FSTL1, EFNB2, SKA2, PLK4, FKBP10, CDH2, CDK1, LHFPL6, KIF23,
PTPRZ1, OTX2, HNRNPR, LOXL2, KIF4A, HMGN2, TUBB7P, RAD54B, CENPU, NLRP9, FBXO5, MRC2, FAM220A, NCAPG, MELK, SGO2, APBB2, ACTL8, SRSF3, ZAR1, PRC1, ESCO2, ACAT2, GINS2, CCNB2,
HMGA2, KIF20B, TSPAN5, SPARC, CHEK1, OOEP, YWHAQ, EFEMP2, RNF34, DHX40, PTTG1, RAI14, SH3BP4, PTGES3, JAM3, GTF2A1L, MAGED1, DEPDC1B, RBBP4, WEE2, CIP2A, SMC3, RCN1, CDC25C, SNRPE,
SMC2, ZNF840P, TSPAN3, HS6ST2, REC114, CDO1, SKP2, COPS8, MACIR, CALU, TTK, MAD2L1, KIF15, PROSER1, HMGB3, RAD51AP1, GLI3, ACCSL, KPNA2, EXOC5, HSF2BP, CKAP2L, UHRF1, HMGB2, COL5A2,
POU3F3, ARL6IP1, SCML2P2, GEMIN5, BZW1, VIM, PBK, TMEM237, BCL2L10, HDX, SEPTIN11, CKAP4, SKA3, KPNA7, SEPTIN2, PAIP1, H2AZ1, GPM6B, PCNA, GSX2, DOK5, CFAP58, MKRN6P, PFN2, NUSAP1,
BARD1, HACD3, GLI2, SMC4, TPRXL, TUBB, PXDN, CUL5, RO60, H1-8, NUF2, TOP2A, CENPE, SRP9, TUBA1B, FBXL7, SEPTIN10, ZAR1L, CKAP5, CNN3, TMPO, PSRC1, KIF11, CENPF, MID1
